Organism: Arabidopsis thaliana
Source: Gene Ontology annotations
Aspect: biological process
Evidence codes: IDA direct assay

Genes annotated directly (1):
- AT1G78620 (integral membrane protein (Protein of unknown function DUF92, transmembrane)): involved in, IDA PMID:28007557

Further genes annotated to more specific terms (10):
AAE14 ABC4 DHNAT1 DHNAT2 ECHID EDS16 ICS2 MENG NDC1 PHYLLO

GO term: vitamin K biosynthetic process
The chemical reactions and pathways resulting in the formation of any of the forms of vitamin K, quinone-derived vitamins which are involved in the synthesis of blood-clotting factors in mammals.
Identifier: GO:0042371
Synonyms: vitamin K anabolism; vitamin K biosynthesis; vitamin K formation; vitamin K synthesis
Parent terms: is a ketone biosynthetic process; is a fat-soluble vitamin biosynthetic process; is a vitamin K metabolic process
Child terms with annotated genes: phylloquinone biosynthetic process (10)
